Organism: Homo sapiens
Source: Harmonizome
Chemical-gene interactions curated from literature

## sulfolithocholic acid
Genes: ABCC1, GSTA4, GSTM1, GSTM2

## N2-((2S)-2-(3,5-difluorophenyl)-2-hydroxyethanoyl)-N1-((7S)-5-methyl-6-oxo-6,7-dihydro-5H-dibenzo(b,d)azepin-7-yl)-L-alaninamide
Genes: PSEN1

## 1-(2-(3-methoxyphenyl)ethyl)phenoxy-3-(dimethylamino)-2-propanol
Genes: ADRA1A, ADRA1B, ADRA1D

## glycoursodeoxycholic acid
Genes: EDN1, TP53

## 2-(4-hydroxyphenyl)-3-methyl-1-(4-(2-piperidin-1-yl-ethoxy)-benzyl)-1H-indol-5-ol
Genes: CCND1, ESR1, RB1, RPS6KB1

## ciprofibrate-coenzyme A
Genes: GSTA1

## heminordihydroguaiaretic acid
Genes: BAX, BBC3, CASP3, CASP9, TP53

## alpha-benzoylamino-1,4-naphthoquinone
Genes: MMP2, MMP9, PLAU

## 7-ketolithocholic acid
Genes: HSD11B1

## 1,2,3,4-tetrahydroisoquinoline-3-carboxylic acid
Genes: CFTR

## n-butyl mercaptan
Genes: GLRA1

## lipid-linked oligosaccharides
Genes: IL6

## apo-12'-carotenoic acid
Genes: RB1

## phenolphthalein monophosphate
Genes: AKR1C4

## (E)-3-(2,3,4,5-tetrabromophenyl)acrylic acid
Genes: APP, CSNK2A1, EP300, SIRT1

## 5,10,15,20-tetrakis(N-methyl-4'-pyridyl)porphyrinato-iron(III)
Genes: CASP3, PARP1

## benzene 1,2,4-trisphosphate
Genes: INPP5A

## (1,2,5,6-tetrahydropyridin-4-yl)methylphosphinic acid
Genes: CASP3, CASP9, PARP1

## Phe-Leu boronic acid
Genes: IL10, IL13, IL2

## N-(4-((4,5-dichloro-2-fluorophenyl)amino)quinazolin-6-yl)acrylamide
Genes: EGFR

## chlorofluoroacetic acid
Genes: GSTZ1

## N-Acetylneuraminic Acid
An N-acylneuraminic acid where the N-acyl group is specified as acetyl. (Chemical Entities of Biological Interest Ontology, CHEBI_17012)
Genes: GNE

## benzo(a)pyrene-7,8-dihydrodiol-9,10-epoxide-DNA
Genes: ABCC4, ERCC1, H2AX, MAPK1, MAPK3, TNF

## methyl 3, 5-O-dicaffeoylquinate
Genes: MAPK1, MAPK3, MITF, TYR

## Suppressor Factors, Immunologic
Genes: AHR

## S-methyl glutathione
Genes: ADH5

## 4-methylumbelliferyl beta-D-ribopyranoside
Genes: CA12

## 2-((4-(1-methyl-4-pyridin-4-yl-1H-pyrazol-3-yl)phenoxy)methyl)quinoline
Genes: PDE10A

## N-(3-(2-dimethylamino)ethoxy-4-methoxyphenyl)-2'-methyl-4'-(5-methyl-1,2,4-oxadiazol-3-yl)-(1,1'-biphenyl)-4-carboxamide
Genes: HTR1B, HTR1D

## asperulosidic acid
Genes: TNF


Collection: CTD Gene-Chemical Interactions
